flaky skin
Mus musculus (genes given as human orthologs), Harmonizome dataset MPO Gene-Phenotype Associations

shedding flakes on the skin (Mammalian Phenotype Ontology, MP_0001195)

Link: http://www.informatics.jax.org/searches/Phat.cgi?id=MP:0001195
Set type: phenotype
Association: gene-phenotype associations from phenotyping studies of knockout mice
Measurement: association by various assays depending on phenotype

Genes (15):
- CEBPA (CCAAT enhancer binding protein alpha)
- CYP7A1 (cytochrome P450 family 7 subfamily A member 1)
- DSC1 (desmocollin 1)
- EBP (EBP cholestenol delta-isomerase)
- ERRFI1 (ERBB receptor feedback inhibitor 1)
- FLG (filaggrin)
- HR (HR lysine demethylase and nuclear receptor corepressor)
- IL36RN (interleukin 36 receptor antagonist)
- KRT10 (keratin 10)
- LMNA (lamin A/C)
- NFKBIA (NFKB inhibitor alpha)
- POU3F2 (POU class 3 homeobox 2)
- SCD (stearoyl-CoA desaturase)
- SPINK5 (serine peptidase inhibitor Kazal type 5)
- TTC7A (tetratricopeptide repeat domain 7A)
